17191107-Table1
Homo sapiens, Harmonizome dataset GeneSigDB Published Gene Signatures

Study: PMID:17191107
Link: http://genesigdb.org/genesigdb/signaturedetail.jsp?signatureId=17191107-Table1
Set type: PubMedID
Association: gene-PubMedID associations by PubMedID of publication reporting gene signature
Measurement: association by data aggregation

Genes (34):
ACTA1 AP1M2 AP3B1 CALR CANX CLCN3 GOPC GRM8 HSPA5 HSPA8 HSPB1 KCNJ1 KRAS MUC5AC NDUFA5 PPP3CA PRKAA2 PRKCG PSMC1 PSMD11 PTPA S100A11 S100A8 S100A9 SAR1A
SCNN1A SGK1 SLC4A4 SMAD3 SNAP25 STAT1 STX1A UBE2E1 UFD1
